# tyrosine metabolic process (GO:0006570)

Organism: Drosophila melanogaster
Source: FlyEnrichr library GO Biological Process GeneRIF Predicted zscore
Set type: genes predicted for the term from their co-expression with genes already linked to it

Genes (26):
- ADD1 (ADD domain-containing protein 1)
- DCP2 (Decapping protein 2)
- DIP2 (DISCO Interacting Protein 2)
- disp (dispatched)
- E(bx) (Enhancer of bithorax)
- east (enhanced adult sensory threshold)
- enok (enoki mushroom)
- Fak (Focal adhesion kinase)
- fs(1)h (female sterile (1) homeotic)
- Girdin (girdin)
- hang (hangover)
- hop (hopscotch)
- kug (kugelei)
- kuz (kuzbanian)
- Nipped-A (Nipped-A)
- nito (spenito)
- Nup153 (Nucleoporin 153kD)
- pds5 (precocious dissociation of sisters 5)
- PDZ-GEF (PDZ domain-containing guanine nucleotide exchange factor)
- PlexA (Plexin A)
- Polr2A (RNA polymerase II subunit A)
- psq (pipsqueak)
- RasGAP1 (Ras GTPase activating protein 1)
- rno (rhinoceros)
- Src42A (Src oncogene at 42A)
- Tlk (Tousled-like kinase)
